PLAGL2
Homo sapiens, miEAA, NPInter mature

microRNAs (14):
- hsa-miR-1244
- hsa-miR-145-3p
- hsa-miR-194-5p
- hsa-miR-205-5p
- hsa-miR-21-3p
- hsa-miR-223-3p
- hsa-miR-30a-3p
- hsa-miR-30b-3p
- hsa-miR-30c-1-3p
- hsa-miR-30d-3p
- hsa-miR-30e-3p
- hsa-miR-508-3p
- hsa-miR-5195-3p
- hsa-miR-625-3p
